Organism: Drosophila melanogaster
Source: FlyEnrichr library GO Biological Process GeneRIF Predicted zscore
Set type: genes predicted for the term from their co-expression with genes already linked to it

Genes (25):
- CBP (sarcoplasmic calcium-binding protein)
- Cbp80 (cap binding protein 80)
- Cep135 (Centrosomal protein 135kDa)
- Chro (Chromator)
- CtBP (C-terminal Binding Protein)
- DCP2 (Decapping protein 2)
- dlp (dally-like)
- ed (echinoid)
- Ino80 (INO80 complex subunit)
- Inx2 (Innexin 2)
- jing (jing)
- jumu (jumeau)
- Mi-2 (Mi-2)
- N (Notch)
- nito (spenito)
- pon (partner of numb)
- Ptp69D (Protein tyrosine phosphatase 69D)
- pzg (putzig)
- sdk (sidekick)
- shg (shotgun)
- Spt6 (Spt6)
- Tollo (tollo)
- Top2 (Topoisomerase 2)
- Tudor-SN (Tudor staphylococcal nuclease)
- Wnt5 (Wnt oncogene analog 5)

Gene set: regulation of protein stability (GO:0031647)
